Organism: Drosophila melanogaster
Source: Gene Ontology annotations
Aspect: biological process
Evidence codes: IEA electronic annotation; IEP expression pattern; IGI genetic interaction; IMP mutant phenotype; NAS non-traceable author statement; TAS traceable author statement

Genes annotated directly (14):
- dom (domino): involved in, TAS PMID:14602069
- Atg6 (Autophagy-related 6): involved in, IMP PMID:23406899
- ytr (yantar): involved in, NAS PMID:14602069
- Pvr (PDGF- and VEGF-receptor related): involved in, IEP PMID:11677054
- htl (heartless): involved in, IEA
- mxc (multi sex combs): involved in, TAS PMID:14602069
- Tsp68C (Tetraspanin 68C): involved in, IGI with ytr PMID:15480416
- N (Notch): involved in, IEA
- srp (serpent): involved in, IEP PMID:9012522; IMP PMID:9012522
- Hand (hand): involved in, IMP PMID:16467358
- E(bx) (Enhancer of bithorax): involved in, IMP PMID:12502740
- nej (nejire): involved in, TAS PMID:14602069
- Su(H) (Suppressor of Hairless): involved in, TAS PMID:14602069
- Elp3 (Elongator complex protein 3): involved in, IMP PMID:21288872

Further genes annotated to more specific terms (48):
- asrij (asrij)
- Cdc42 (Cell division cycle 42)
- CG5721 (uncharacterized protein)
- chb (chromosome bows)
- dpp (decapentaplegic)
- Dronc (Death regulator Nedd2-like caspase)
- Drp1 (Dynamin related protein 1)
- gcm (glial cells missing)
- gcm2 (gcm2)
- heix (heixuedian)
- HisT (Histamine transporter)
- hop (hopscotch)
- if (inflated)
- lz (lozenge)
- Marf (Mitochondrial assembly regulatory factor)
- Mtl (Mig-2-like)
- mTor (mechanistic Target of rapamycin)
- mys (myospheroid)
- PDZ-GEF (PDZ domain-containing guanine nucleotide exchange factor)
- Pi3K92E (Phosphatidylinositol 3-kinase 92E)
- pnt (pointed)
- Pvf1 (PDGF- and VEGF-related factor 1)
- Pvf2 (PDGF- and VEGF-related factor 2)
- Pvf3 (PDGF- and VEGF-related factor 3)
- pyr (pyramus)
- Rac1 (Rac1)
- Rac2 (Rac2)
- Raf (Raf oncogene)
- Rap1 (Rap1 GTPase)
- Ras85D (Ras oncogene at 85D)
- Rho1 (Rho1)
- RhoBTB (Rho-related BTB domain containing)
- RhoL (Rho-like)
- RhoU (RhoU)
- rl (rolled)
- Ser (Serrate)
- shg (shotgun)
- sn (singed)
- spas (spastin)
- Stat92E (Signal-transducer and activator of transcription protein at 92E)
- sty (sprouty)
- ths (thisbe)
- upd2 (unpaired 2)
- upd3 (unpaired 3)
- ush (u-shaped)
- wg (wingless)
- zfh1 (Zn finger homeodomain 1)
- Zfrp8 (Zinc finger protein RP-8)

GO term: hemopoiesis
The process whose specific outcome is the progression of the myeloid and lymphoid derived organ/tissue systems of the blood and other parts of the body over time, from formation to the mature structure. The site of hemopoiesis is variable during development, but occurs primarily in bone marrow or kidney in many adult vertebrates.
Identifier: GO:0030097
Synonyms: blood cell biosynthesis; blood cell formation; haemopoiesis; hematopoiesis
Parent terms: is a cell development
Child terms with annotated genes: hematopoietic progenitor cell differentiation (1); hemocyte development (7); myeloid cell differentiation (1); embryonic hemopoiesis (29); post-embryonic hemopoiesis (25)
